trans-synaptic protein complex
Sus scrofa, Gene Ontology annotations

A protein complex that spans the synaptic cleft and has parts in both the pre- and post-synaptic membranes.

Identifier: GO:0098820
Parent terms: is a protein-containing complex
Aspect: cellular component
Evidence codes: IBA biological aspect of ancestor; IEA electronic annotation

Genes annotated directly (3):
- A0A287A4G3: part of, IBA
- NRXN1 (neurexin 1): part of, IBA
- NRXN3 (neurexin 3): part of, IBA; IEA

Genes annotated directly: part of, IEA (4):
- CBLN2 (cerebellin 2 precursor)
- EGFLAM (EGF like, fibronectin type III and laminin G domains)
- GRID1 (glutamate ionotropic receptor delta type subunit 1)
- LGI1 (leucine rich glioma inactivated 1)
